# neuron projection fasciculation

Organism: Sus scrofa
Source: Gene Ontology annotations
Aspect: biological process
Evidence codes: IEA electronic annotation

The collection of neuronal projections into a bundle of rods, known as a fascicle.

Genes annotated directly (1):
- EPHA4 (EPH receptor A4): involved in, IEA

Further genes annotated to more specific terms (6):
- CDK5R1 (cyclin dependent kinase 5 regulatory subunit 1)
- RTN4 (reticulon 4)
- CRTAC1 (cartilage acidic protein 1)
- ARHGAP35 (Rho GTPase activating protein 35)
- EPHB3 (EPH receptor B3)
- EPHB2 (EPH receptor B2)

Identifier: GO:0106030
Parent terms: is a neuron projection development
Child terms with annotated genes: axonal fasciculation (7)
